Structure: uterine-vulval cell
Species: Caenorhabditis elegans
Database: Alliance of Genome Resources curated wild-type expression
Description: monoucleate interfacial cell between the uterus and vulva (uv1-uv3), four sets total (L/R, A/P)
Identifier: WBbt:0006790
Parent terms: is a hermaphrodite somatic gonadal cell; is a uterine epithelial cell; part of uterus
Child terms with annotated genes: uv1 (48); uv2 (11); uv3 (7)

Genes expressed here (3):
- aat-1 (Large neutral amino acids transporter small subunit 1): (adult Ce, in situ reporter) PMID:32675325
- folr-1 (FOLate Receptor homolog): (L4 larva Ce, expression assay) PMID:38212621
- mua-6 (Intermediate filament protein ifa-2): (Nematoda Life Stage, in situ reporter) PMID:25742641

Further genes annotated to more specific terms (51):
ags-3, ben-1, cog-1, dcar-1, egl-21, egl-3, egl-38, flp-11, flp-22, gly-2, hid-1, hsp-43, ida-1, kcc-2, let-23, lev-8, lgc-55, lim-6, lin-11, maco-1, nck-1, nhr-40, nhr-60, nlp-2, nlp-7,
nsf-1, nud-1, ocr-2, ocr-4, pnc-1, rab-3, rgef-1, sek-1, shn-1, smf-1, snb-1, snt-1, srb-6, sri-5, syd-2, tbb-1, tdc-1, unc-10, unc-104, unc-108, unc-11, unc-18, unc-31, unc-57, unc-64,
unc-73
